GO term: alpha-mannosidase activity
Species: Danio rerio
Database: Gene Ontology annotations
Description: Catalysis of the hydrolysis of terminal, non-reducing alpha-D-mannose residues in alpha-D-mannosides.
Identifier: GO:0004559
Parent terms: is a mannosidase activity
Child terms with annotated genes: glycoprotein endo-alpha-1,2-mannosidase activity (1); mannosyl-oligosaccharide mannosidase activity (8)
Aspect: molecular function
Evidence codes: IBA biological aspect of ancestor; IEA electronic annotation

Genes annotated directly (2):
- maneal (mannosidase endo-alpha like): enables, IBA; IEA
- manea (mannosidase, endo-alpha): enables, IBA; IEA

Genes annotated directly: enables, IEA; IBA (5):
man2a1, man2a2, man2b1, man2b2, man2c1

Further genes annotated to more specific terms (8):
edem1, edem2, edem3, man1a1, man1a2, man1b1a, man1b1b, si:ch211-282j22.3
